Organism: Mus musculus
Source: RegNetwork

Targets (365):
Gabarapl1 Aph1b Adora1 Appl2 Zdhhc5 Itga7 Unc5cl Zfp189 Ccser1 Ing4 Actr1a Mtmr3 Dnah9 Eif4e Cyria Map1lc3a Dyrk1a Sp5 Gripap1 Lyrm1 Ier5 Dctn3 Diaph1 Slc2a3 Ildr1
Zfp286 Cyb561d1 Ttc39b Pik3r1 Sp1 Mllt3 Adra1a Gigyf1 Usp12 Gsk3a Gpatch8 Lmo4 Cd177 Tgfbr2 Tnpo2 Fbxl20 Fbxl14 Crtac1 Atat1 Mpo Nr1d2 Abhd14b Adam22 Siah2 AI661453
Ppp1r3f Tet3 Sephs1 Vldlr Acvr1c Cacna1g Rnf146 Bax Brsk1 Ssr3 Esam Irf2bpl Mamdc2 Apc Utrn Ngrn Csnk1d Gabrg2 Eva1c Gys1 Arrb2 Fbxl19 Krcc1 Pdzd2 Ephb2
Thbs3 Srf Pfn2 Kif20b Rc3h2 Mib1 Myh1 Cnga1 Rgs8 Bltp3a Fzd4 Thumpd3 Krt9 Usp54 Plxnc1 Cul7 Gpc4 Celsr3 Notch3 Avpi1 Elk1 Pdgfb Zfp410 Trp53inp2 Crtc2
Map3k12 Ptbp2 Chchd1 Sema4c Fbxo38 Selenoi Rasip1 Nalcn Marchf6 Serf2 Erp44 Spag11a Trim66 Arap3 Tnrc6a Ankrd13d Taf15 Spen BC037034 Septin5 Zfp335 Hemk1 Sun3 Mtdh Pdap1
Rprm Amtn Ghr Cnbp Ctr9 Sptlc3 Pi4k2a Mga Pom121 Foxd3 Ranbp17 Cask Gdf11 Zfp420 Bcl2l2 Mlec Hoxc8 Trerf1 Ghsr Kpna6 Ece2 Rgs9bp Tbc1d22b Egflam Fen1
Pold3 Palm Spata21 Vegfa Col4a4 Wiz Etf1 Oas1d Ip6k1 Oas1h Rsrc2 Smarcd1 Ubfd1 D430041D05Rik Pdk4 Aebp2 N4bp3 Acbd3 Ankrd52 Blzf1 Zfx Cacna2d1 Prrt2 Cldn12 Adam19
Krt71 Zfp91 Gpi1 St6galnac6 Elovl1 Tesk2 Ggnbp2 Hspa5 Vav2 Zeb1 Pip4p1 Tsc22d3 Srgap2 Rbp4 Tmem134 Pappa Adipor2 Sgms1 Slc44a2 Atxn1l Akt1s1 Ttll5 Eif4b Ncs1 Mamstr
Dlgap1 Eda Pkp4 Arrdc2 Erich4 Tapt1 Ptp4a2 Nfe2l2 Fgf18 Rad23b Prcc Tamalin Hmgcr Mbtd1 Cish Wnt10b Myt1 Hmga2 Inpp5a Tenm4 Ankrd49 Plxnb1 Scn2b Slc4a1ap Cflar
Lrrn2 Atxn1 Mgarp Bckdk Nr1h2 Stox2 Irs4 Ahsa2 Aqp5 Srcin1 Zfp326 Rab5c Nr1i3 Vezf1 Mtch2 Optn Rybp Calcr Usp24 C2cd2l Adamts14 Smr3a Ppm1l Zswim8 Pde7a
Lbh Fxr2 Socs7 Nlgn2 Smarcc2 Fbxw11 Acrbp Kcnip1 Stk39 Eif4a2 Egr2 Prorsd1 Zcchc2 Dtx4 Rnf5 Phf8 Eml2 Dhrs3 Ppp2r1a R3hdm4 Lhx2 Sema7a Ahctf1 Zfp593 Stx5a
Rasgef1a Abcb9 Nr4a1 Zfp513 Pdia6 Kremen1 Gdpd1 Akt3 Nectin2 Tlk2 Rims3 Mbd6 Stx4a Pa2g4 Fjx1 Hspb8 Slc6a2 Myb Secisbp2l Nr2f2 Gdi1 Tmed4 Ppp2cb Hilpda Cpd
Ryk Ptp4a1 Basp1 Tada1 Mcc Samd4 Zbtb4 Per1 Pianp Gtf3c2 Cdh17 Plet1 Efna3 Zbtb7c Gsk3b Srp68 Wnt2b Grhl2 Spr Itsn1 Pkib Tspoap1 Gldc Hes7 Pafah1b1
Tmcc1 Fam163a Tcta Prkar1a Prokr1 Pdia3 Elavl1 Tm9sf3 Ark2c Myadm Nr1h3 Fzd1 Gid4 Usp19 Trps1 Notch4 Bltp2 Tspyl5 Wscd2 Arid1b Mex3a Ifit3 Tardbp Ust Dapp1
Cxcl14 Arhgef12 Zfyve21 Wbp2nl Endou Hoxd10 Vhl Dcaf6 Dym Cadm4 Arhgef10l Kmt2a Eif4h Zmym4 Pde3a

Regulator: mmu-miR-150-5p
